microRNA set: peristalsis (GO:0030432)
Species: Mus musculus
Database: miEAA, GO Annotations indirect mature

microRNAs (38):
- mmu-miR-105
- mmu-miR-129-1-3p
- mmu-miR-129-2-3p
- mmu-miR-150-5p
- mmu-miR-15a-5p
- mmu-miR-15b-5p
- mmu-miR-16-5p
- mmu-miR-1907
- mmu-miR-195a-5p
- mmu-miR-19b-3p
- mmu-miR-24-3p
- mmu-miR-290a-5p
- mmu-miR-291a-3p
- mmu-miR-292a-5p
- mmu-miR-294-3p
- mmu-miR-295-3p
- mmu-miR-301b-3p
- mmu-miR-302a-3p
- mmu-miR-302b-3p
- mmu-miR-302d-3p
- mmu-miR-3059-5p
- mmu-miR-3064-5p
- mmu-miR-3085-3p
- mmu-miR-3087-3p
- mmu-miR-3110-5p
- mmu-miR-322-5p
- mmu-miR-324-3p
- mmu-miR-329-3p
- mmu-miR-3470a
- mmu-miR-362-3p
- mmu-miR-466f-3p
- mmu-miR-466i-3p
- mmu-miR-497a-5p
- mmu-miR-503-5p
- mmu-miR-5125
- mmu-miR-5127
- mmu-miR-712-5p
- mmu-miR-878-5p
